# IUPHAR.LIGAND:1713

Organism: Homo sapiens
Source: Enrichr library DGIdb Drug Targets 2024
Set type: protein targets of a drug or compound
Resource: https://dgidb.org/

Genes (14):
APEH, APCS, APBB2, ITPR1, DAGLA, ACTN2, ATP1B3P1, APC, RYR3, ATP4B, ATP1A4, RYR2, ATP1B1, ATP1A3
